GO term: L-glutamine transmembrane transporter activity
Species: Rattus norvegicus
Database: Gene Ontology annotations
Description: Enables the transfer of L-glutamine from one side of a membrane to the other. L-glutamine is 2-amino-4-carbamoylbutanoic acid.
Identifier: GO:0015186
Parent terms: is a neutral L-amino acid transmembrane transporter activity; is a L-amino acid transmembrane transporter activity
Child terms with annotated genes: L-glutamine, sodium:proton antiporter activity (2); L-glutamine:sodium symporter activity (1)
Aspect: molecular function
Evidence codes: IBA biological aspect of ancestor; IDA direct assay; IEA electronic annotation; ISO sequence orthology; ISS sequence or structural similarity

Genes annotated directly (8):
- Slc1a5 (solute carrier family 1 member 5): enables, IEA; ISO
- Slc38a1 (solute carrier family 38, member 1): enables, IDA (part of glutamatergic neuron; part of GABAergic neuron) PMID:12684517; ISS; IBA; IEA; 1 more
- Slc38a2 (solute carrier family 38, member 2): enables, IDA PMID:15218073; IDA PMID:18832333; IBA; IEA; 1 more
- Slc38a3 (solute carrier family 38, member 3): enables, IDA PMID:10619430; IDA PMID:10823827; IBA; IEA; 1 more
- Slc38a5 (solute carrier family 38, member 5): enables, IDA PMID:15218073; IBA; ISO
- Slc38a6 (solute carrier family 38, member 6): enables, ISS; IBA; ISO
- Slc38a7 (solute carrier family 38, member 7): enables, IBA
- Slc38a9 (solute carrier family 38, member 9): enables, ISS; ISO
